microRNA set: AC087590.3
Species: Homo sapiens
Database: miEAA, NPInter mature

microRNAs (1):
hsa-miR-106a-3p
